Gene set: periventricular stratum of r10Tr
Species: Mus musculus
Database: Enrichr library Allen Brain Atlas
Set type: genes expressed above or below the brain average in a brain structure
Resource: http://www.brain-map.org/

Up-regulated or higher (301):
A2m A4galt Abcc2 Abcc8 Abcc9 Acly Acp1 Adamtsl2 Adgrf1 Agbl1 Ahctf1 Ahnak Aif1 Aifm2 Akna Alox12 Alx1 Ankrd35 Ankrd55 Anks1 Anxa2 Apc2 Arl6 Atp1b4 Atp9b
AW554918 Bace1 Baz2b Bbx Bcam Bean1 Bmp2 Bmpr1b Bmx Btg4 C16ORF13 C16ORF92 C19ORF44 C1galt1c1 C1ORF53 C2cd2 C5ar1 C9ORF117 Cacna2d4 Calcb Ccdc13 Ccndbp1 Ccr6 Cda Cdc14a
Cdc5l Cdkn2b Cenpp Cep290 Cep68 Cept1 Chrna3 Chrnb1 Clcn5 Clybl Cnga4 Cngb3 Cnmd Cop1 Coro2a Cpt1a Cradd Cst11 Cst5 Cth Cul4b Cxcl3 Cyb5r1 Dbh Degs1
Dennd3 Dhrs1 Dmac2l Dnai3 Dnajb7 Dnajc25 Drc10 Dtna Ebf1 Ebf2 Eif1b Elf4 Elp3 Emd Etnk2 Exoc5 Exog Faim Fan1 Fgf20 Fgfr3 Fn1 Fut4 Fzd10 Gab2
Gal Gfra3 Gja8 Glt1d1 Gnai3 Gpr171 Gpsm3 Gpx3 Gtf2b Gyg1 H1f8 Hadha Hdhd3 Hoxa2 Hoxa3 Hoxa4 Hoxb4 Hoxb5 Hoxb6 Hoxc4 Hoxc6 Hspb1 Idh1 Ido1 Ift46
Ift54 Iho1 Il20ra Irak4 Itfg2 Itga11 Itgb1 Izumo1r Kcna5 Kcnj14 Kif3a Klhl14 Klhl25 Klhl34 Klkb1 Krt32 Lax1 Layn Leprot Lfng Lgals1 Lhx1 Lims2 Lmo2 LOC100132146
LOC101928991 LOC101929469 Lrrc15 Lrrc34 Lrriq4 Lrsam1 Mab21l2 Mad1l1 Mafg Map2k2 Map4k5 Mapk3 Mcam Mdc1 Mgat4a Mmaa Mmp27 Mmut Morc3 Mov10l1 Mpz Mrpl19 Msn Mtbp Mtor
Mvd Mvk Myb Nanos3 Ndrg2 Ndufaf1 Neurl3 Nfatc2ip Npff Nsdhl Nucb1 Nudt15 Nus1 Oat Odad2 Or52h1 Ostc Otp Panx1 Pag1 Parn Pcsk4 Pgd Pgm1 Phox2b
Pinx1 Pirt Pkd1l2 Pknox1 Plin2 Pm20d2 Pnpla7 Poglut1 Ppil1 Ppil6 Ppt1 Prdx6 Prune2 Ptf1a Pgf Ptov1 Ptpn18 Ptprt Pus7 Rem1 Rhag Rhcg Rnf20 Rpap1 Rufy4
Runx1 S100a10 Samhd1 Scrib Sec24a Sec61g Sema3d SERPINA3 Sgo2a Sgpp1 Skp2 Slc10a4 Slc12a7 Slc18a3 Slc22a13 Slc5a7 Slc6a15 Slc6a16 Slc7a11 Slc7a1 SLCO6A1 Slit2 Snx22 Snx32 Snx6
Spcs2 Spen Sprr1a St8sia4 Stat3 Stk38l Susd2 Sync Taar9 Taf13 Tagln2 TAS2R4 Tbx10 Tbx6 Tgif2lx1 Tmem43 Tmem87b Tnfsf8 Tns2 Troap Tshb TTC30A Txn1 Txnrd3 Ubfd1
Ubxn10 Ubxn7 Uck1 Unc93a Usp54 Uxt Vegfb Vit Vrtn Vsig10l Vsx2 Wif1 Xcl1 Ywhaz Zc3h6 Zfp503 Zfp516 Zfp639 Zfp750 Zfp786 Zfx ZNF438 ZNF773 ZNF91 Znrd2
Zswim2

Down-regulated or lower (300):
Aacs, Aadat, Abra, Acp2, Acss1, Adamts3, Adra2c, Aebp2, Agxt, Aldh3a2, Alkbh7, Anxa13, Apip, Azgp1, B3gnt3, Bank1, Bet1l, Bhlha15, Bhlhe23, Blk, Bloc1s3, Bmp15, Bnip2, Bspry, C10ORF32,
C14ORF105, C16ORF70, C17ORF58, C17ORF85, C19ORF70, C1ORF177, C1ORF54, C1rl, C2ORF72, C7ORF62, C9ORF135, C9ORF78, Ca13, Calhm2, Cars1, Cbx2, Ccdc110, Ccdc158, Ccdc7a, Cd69, Cd7, Cd86, Cdc6, Cgrrf1, Chaf1a,
Chtf8, Cirbp, Clic3, Clrn1, Cog2, Cog8, Copb1, Coro1a, Cort, Cpa1, Crip3, Csta1, Ctsa, Ctsf, Cuzd1, Cwc15, Cwc27, Cwf19l1, Cxxc1, Dars2, Dcakd, Deaf1, Cr2, Dek, Dennd1c,
Dgat1, Dmrt1, Dnaaf4, Dnajb11, Dnmt3l, Dscam, Echdc1, Edn2, Ehhadh, Emcn, Epha5, F3, Fabp3, FAHD2B, Fam110a, Fam167b, Fam20b, Fam32a, Fancb, Fancd2, Fblim1, Fbxl20, Fbxo30, Fbxo43, Fcamr,
Fcna, Fcrla, Fgb, Fgg, Flcn, Fmo2, G6pc1, Gal3st1, Gast, Gga1, Gin1, Glb1l2, Gli1, Gnl3, Gp9, Gramd1a, Gucy2f, Gulp1, Haao, Haus7, Hgfac, Hltf, Hrh4, Hsf5, Icam4,
Ikbip, Il18, Il23a, Il9r, Inca1, Ing2, Ints4, Ip6k3, Isca1, Isg20, Jph2, Jrk, Kbtbd4, Kcnu1, KIAA0020, Krt13, Large2, Lipn, Lmbr1, Lpo, Lrguk, Lrrc23, Lrrc3b, Ltb4r1, Ltv1,
Luc7l, Lyg2, Mad2l1bp, Matr3, Mccc2, Mdfi, Med13l, Med22, Med27, Mettl1, Mettl25b, Mif4gd, Miox, Mkrn2, Mlycd, Mmadhc, Mmp12, Mmp13, Mmp20, Mpg, Mpl, Mprip, Mrpl16, Mrpl30, Mrpl36,
Mrps16, Muc20, Myo15a, Nadsyn1, Nck1, Nck2, Ninl, Nono, Nop16, Nox4, Npl, Nrap, Nrk, Nudc, Nxt1, Ocstamp, Or10v1, Or1n2, Or2c1, Or4q3, Or5a1, Pank1, Pcdhb3, Pdc, Pdcd5,
Pdcl2, Pde6b, Pdzd4, Pgk2, Pirb, Plcl2, Plekhf1, Plscr1, Poglut2, Polr1g, Pon2, Pou1f1, Prokr1, Prom2, Prr12, Ptprn2, Pus10, Rab17, Rbm12, Rbm8a, Rce1, Rcn3, Rexo2, Rfesd, Rfwd3,
Rilpl2, Riok2, Rnase12, Rnf180, Rpa3, Rpe, Rrp7a, Sack1g, Sds, Scly, Sectm1b, Serpina6, Sertad1, Setx, Sfxn2, Sh3bp2, Sirpb1a, Slc3a1, Slc4a1ap, Smtnl1, Snrnp70, Spaca1, Spin4, Spred1, Srrt,
Ss18l2, Stambp, Stim1, Sys1, Taf3, Tal2, Tbc1d16, Tcp11l2, Tdrd5, Tert, Tex13a, Tgm4, Tia1, Tm9sf1, Tmem168, Tmem71, Tph1, Trim17, Trim45, Trim6, Trit1, Ttc21a, Ttn, Tubg2, Txnl4a,
Ube2h, Ube2i, Ubl7, Ugt2a2, Uhrf1, Upb1, Upp2, Vmo1, Wdr26, Wdr37, Wdr62, Wipf1, Xpo1, Yipf5, Zbtb8a, Zfand6, Zfp287, Zfp473, Zfp90, Zfyve28, ZNF14, ZNF169, ZNF275, ZNF644, Zswim1
